GAD Gene-Disease Associations
Organism: Homo sapiens
Source: Harmonizome
Gene-disease associations curated from genetic association studies

COMT, SLC6A4 (alexithymia; An agnosia that is a deficiency in understanding, processing, or describing emotions. (Human Disease Ontology, DOID_0060131))
HLA-DRB1 (aortoarteritis; disease cluster belonging to disease group cardiovascular (Genetic Association Database))
CLCN5 (dent's disease; A renal tubular transport disease that is characterized by tubular proteinuria, hypercalciuria, calcium nephrolithiasis, nephrocalcinosis and chronic kidney failure and has_material_basis_in X-linked recessive inheritance of mutations in the CLCN5 gene or OCRL1 gene. (Human Disease Ontology, DOID_0050699))
WT1 (denys-drash syndrome; An autosomal dominant disease that is characterized by the association of diffuse mesangial sclerosis (DMS), male pseudohermaphroditism with a 46,XY karyotype, and nephroblastoma that derives_from an abnormality in the WT1 gene (Wilms' tumor suppressor gene). (Human Disease Ontology, DOID_3764))
ESR1 (arteriolosclerosis)
COMT, SLC6A4 (decision-making)
LOXL1 (exfoliation syndrome;; OMIM mapping confirmed by DO. [SN]. (Human Disease Ontology, DOID_13641))
CTSD, MTMR7, PKNOX2, PRNP (creutzfeldt-jakob syndrome)
ADGRV1, ANKS1B, LCE3E (benzodiazepines; disease cluster belonging to disease group pharmacogenomic (Genetic Association Database))
CTLA4, FAS (coeliac)
CNGB3 (achromatopsia; A color blindness that is characterized by a congenital color vision disorder, the inability to perceive color and to achieve satisfactory visual acuity at high light levels has_material_basis_in autosomal recessive inheritance. (Human Disease Ontology, DOID_13911))
PRNP, SPRN (creutzfeldt-jakob syndrome;)
IGF2 (beckwith wiedemann syndrome; A syndrome characterized by overgrowth (macrosomia), an increased risk of childhood cancer and congenital malformations. (Human Disease Ontology, DOID_5572))
FLT4, FOXC2, ITGA9, ITGB1 (chylothorax; Accumulation of excessive amounts of lymphatic fluid (chyle) in the pleural cavity. (Human Phenotype Ontology, HP_0010310))
LTA, TNF (byssinosis)
ACE, NOS3 (cardiological syndrome x; disease cluster belonging to disease group cardiovascular (Genetic Association Database))
GSTT1 (1-hydroxypyrene; A pyrene that has formula C16H10O. (Chemical Entities of Biological Interest Ontology, CHEBI_34093))
HLA-A, HLA-B, HLA-C, HLA-DQB1, HLA-DRB1 (arthrofibrosis; disease cluster belonging to disease group other (Genetic Association Database))
UGT1A1 (choledocholithiasis;)
SLC6A4 (bulemia)
ABCB1 (epilpsy; disease cluster belonging to disease group neurological (Genetic Association Database))
CYP2E1, EPHX1, GSTM1, GSTT1 (1,3-butadiene)
ACE (clinicopathologic findings; disease cluster belonging to disease group other (Genetic Association Database))
IL6 (ageing; disease cluster belonging to disease group aging (Genetic Association Database))
DOK5 (amygdala; The one of the four basal ganglia in each cerebral hemisphere that is part of the limbic system and consists of an almond-shaped mass of gray matter in the anterior extremity of the temporal lobe. (BRENDA Tissue and Enzyme Source Ontology, BTO_0001042))
PRNP, RARB (creutzfeldt-jakob syndrome; kuru; disease cluster belonging to disease group neurological (Genetic Association Database))
PRNP (kuru)
HESX1 (evolving hypopitutarism; disease cluster belonging to disease group other (Genetic Association Database))
ERAP1 (aminopeptidases)
CCDC180, CPVL, ICAM1, UBAC2, UBASH3B (behcets disease; A vasculitis that is characterized by an autoimmune mediated inflammation of the blood vessels throughout the body leading to ulcerations on the mouth and sometimes the genitals, notorious for causing hypopyon uveitis. (Human Disease Ontology, DOID_13241))
